# AUCUUAC

Organism: Rattus norvegicus
Source: miEAA, miRBase Seed family mature

microRNAs (2):
rno-miR-200a-5p, rno-miR-200b-5p
